Organism: Rattus norvegicus
Source: Rat Genome Database disease ontology annotations
Further genes annotated only to more specific terms: 5783
Evidence codes: ISO sequence orthology

Genes annotated directly (12):
- Pon1 (paraoxonase 1): ISO from CTD PMID:22800774 | susceptibility, ISO PMID:22800774
- Gstt1 (glutathione S-transferase theta 1): susceptibility, ISO PMID:11792413
- Hspa5 (heat shock protein family A (Hsp70) member 5): ISO from CTD PMID:23777986
- Cbl (Cbl proto-oncogene): ISO from ClinVar PMID:19571318
- Gstm1 (glutathione S-transferase mu 1): susceptibility, ISO PMID:11792413
- Cyp2c6 (cytochrome P450, family 2, subfamily C, polypeptide 6): treatment, ISO PMID:21108329
- Mefv (MEFV innate immunity regulator, pyrin): susceptibility, ISO PMID:20518828
- Abo (ABO, alpha 1-3-N-acetylgalactosaminyltransferase and alpha 1-3-galactosyltransferase): susceptibility, ISO PMID:19274076
- Muc1 (mucin 1, cell surface associated): ISO PMID:12186700
- Abcb1a (ATP binding cassette subfamily B member 1A): ISO from CTD PMID:22311042
- Mthfr (methylenetetrahydrofolate reductase): treatment, ISO PMID:21984221
- Etv6 (ETS variant transcription factor 6): ISO PMID:11319801; ISO from CTD PMID:25581430

Shown not to apply (2):
- Mthfr : no association, ISO PMID:21984221
- Gstm1 : no association, ISO PMID:10383893

Disease: Hematologic Neoplasms
Neoplasms located in the blood and blood-forming tissue (the bone marrow and lymphatic tissue). The commonest forms are the various types of LEUKEMIA, of LYMPHOMA, and of the progressive, life-threatening forms of the MYELODYSPLASTIC SYNDROMES.
Identifier: DOID:9006532
Synonyms: hematological neoplasm; Hematological Neoplasms; hematologic neoplasm; Hematopoietic Malignancies; Hematopoietic Malignancy; hematopoietic neoplasm
Parent terms: is a hematopoietic system disease; is a Neoplasms by Site
Child terms with annotated genes: hematologic cancer (5795); Bone Marrow Neoplasms (357)
